# RFX5 (part 1 of 4)

Organism: Homo sapiens
Source: Harmonizome dataset ENCODE Transcription Factor Targets
Set type: transcription factor
Association: target gene-transcription factor associations by binding of transcription factor near transcription start site of gene
Measurement: transcription factor DNA-binding by ChIP-seq

regulatory factor X, 5 (influences HLA class II expression). A lack of MHC-II expression results in a severe immunodeficiency syndrome called MHC-II deficiency, or the bare lymphocyte syndrome (BLS; MIM 209920). At least 4 complementation groups have been identified in B-cell lines established from patients with BLS. The molecular defects in complementation groups B, C, and D all lead to a deficiency in RFX, a nuclear protein complex that binds to the X box of MHC-II promoters. The lack of RFX binding activity in complementation group C results from mutations in the RFX5 gene encoding the 75-kD subunit of RFX (Steimle et al., 1995). RFX5 is the fifth member of the growing family of DNA-binding proteins sharing a novel and highly characteristic DNA-binding domain called the RFX motif. Multiple alternatively spliced transcript variants have been found but the full-length natures of only two have been determined. [provided by RefSeq, Jul 2008] (NCBI Entrez Gene Database, 5993)

Genes (10909):
ACE CENPC TIMCC ACADVL ODAM SDC4 PDE4A CTIF KIF9 HIKESHI APLN H2AC13 FARP2 EDC3 NPTX1 OTOS BBLN CC2D1B PPARGC1A ATG16L1 HTR5A ESPNL RASA1 FNBP4 HEXD
MRPS5 PLEKHA7 CTTNBP2NL MRPS10 NBAS ARFGAP2 FXYD3 PRAC2 ALG10 HCCAT5 AKR1B15 DGAT2 POLG ELMOD1 DALRD3 AARS1 EFHD1 PABIR1 POLM ABCC5 ADAMTS4 POU2AF3 LATS1 RPS5 PGD
RBMXL2 NCOA6 ITPR3 RCOR1 PSMB6 PIGG PAG1 ISG15 PYY POLDIP2 CCDC144BP MT2A CCAR1 DCLK2 CARD16 ORMDL3 CDK1 SECISBP2 EEIG2 KIZ FBXW5 HOXA11-AS DVL1 IDH3A MIR196B
PPP2CA LOC100506207 MTERF2 MYCN CDCA7L ARHGEF28 LIPT1 KDSR SLC10A7 PDLIM2 H3C3 LINC00200 MMP15 CLINT1 PLAGL1 CYP27A1 FAM149B1 LAMA3 CMTM6 PLPP1 ATP5MF NUP210L IL4R CYP4F11 CIMIP2C
MACIR NT5C2 APOC4 MGC12916 DNAI1 ACSM5 CDH24 HSD3B7 MIR300 ENTPD6 GNG11 PLD1 ACTR10 DLAT LOC100132356 MIR132 MIR1538 GPR55 FOXF1 KATNB1 PDE9A GRB7 IP6K1 PPDPF HIPK3
NCOR1 MIR4678 NNT HS6ST1 MECR MRPS24 FRMD8 PRPF38B FAM24B-CUZD1 CEP43 ACYP1 RBFA SASH1 RGPD8 AP1G1 FOXC2 DDX25 SDAD1 ARID3A NCAM2 BORCS8 GALNT7 MIR4645 RETREG1 CUL3
COQ8B ARX NDUFS7 ERBB4 NIFK CTH ATP13A1 ARL14EP CBX5 LIN54 ANKRD40 MAGT1 PITPNB TMEM272 INSR BPIFB1 GPSM1 GSR NOG CELSR1 EIF4A2 SINHCAF MGST1 SETD1B HYCC2
AMER1 LPP MIR4683 ABHD14A PRAME MTHFD1L NOL3 BFSP1 MIR3188 PITPNM1 CHCHD6 ITGB3 NMB FABP5P3 MCRS1 PIP4K2C PPP1R13B KIF18A MLLT11 NARS2 RPL30 RAB23 RAB18 FLT3 FTX
SLAIN1 CNOT6L FLNC SH2B1 ARL13B BCRP2 GPBP1 MCPH1 CPEB1 KCNA2 BLK CNOT2 BRCC3 GARIN1A HOXC5 NEK5 PRR14L NDUFB5 RBMX MIR4466 CCDC167 NIPA2 TAFA4 ARHGAP18 CHST15
MRPS21 BRD1 SELENOK RPL35 MECP2 ISX DDX56 ADAMTS2 FRAT2 GPN3 BTBD1 MED13L CRTC2 ADAM9 RSRC2 LARP1B IL10RA CAV1 NOTCH2NLA RIT1 NTAN1 BCL2A1 CDH1 PCGF6 DUSP26
MAF1 ASXL2 FAM43A DCTN5 RPAP3 IFI35 MIR181D FNDC5 FAM53B ACVR2A RBBP9 CASP8AP2 P2RX5 ATP5PB RAB33A MAIP1 NDUFS6 MRPL14 IFNAR2 STEEP1 EML2 NT5DC1 NPM1 SCN3A PRPF4
MIPOL1 ARK2N EXO1 MIRLET7I C20orf141 DOC2GP NLRC3 SCNM1 NRIP1 PARVG DDB1 SLC66A1 PPT1 EEIG1 MXI1 EPB41L4A-AS1 FCSK FAM216A CFAP276 GCFC2 ANP32E MIR150 NUP153 SARDH LOC143666
ARHGEF10 NAP1L1 KL MIR3616 GPR157 RERG PWP2 APLP2 GFI1 PRKAA2 INTS4 PDCD10 MIR4784 SCAP FAM227B KCNN2 GPATCH4 SERBP1 MIR591 MTFR2 NHSL1 BTG2 MIR4658 SAFB2 MED27
DOK7 DKFZP434J0226 LCP1 ACTR1A FAM217B GPR85 SERPINB8 ISCA2 INTU MIR135A2 PLPPR3 PEX11G LOC150776 NDE1 HERPUD2 H2BC8 C11orf65 RGL1 MIR622 ITGB2 LRRFIP1 RAI14 MYOF DCTN1 RAPGEF6
RAB35 DUS3L PTPRJ CARS1 ARHGEF12 SAGE1 CABYR CASC3 PSMA8 ARHGAP24 CCRL2 CACNA2D1 BRMS1 LSM7 LSS RILPL2 GALNT9 DENND4A AAK1 ELK4 GDF9 MGAT5 DNAJB11 CYP51A1 NPC1L1
DZIP3 CKAP2L RNF103-CHMP3 AASDHPPT SETD7 KIF5C PSMA3-AS1 KAZALD1 PMPCA BAK1 CDC45 SELENOO RNF157 B3GAT3 C15orf40 GIT2 CAV3 SELENOI CUTA HECTD3 HMGB1 POLR1B MVD POLE2 KLHL8
GATA6 NRG2 RAD51B GSTM4 MIR345 MTMR4 LOC100132215 ADCY9 PIAS4 PTBP3 SIX2 LINC00467 ARHGAP17 PSMD7 DDX50 LRTOMT HDAC2 PI4KB RAD21L1 SDHAP3 MRPL54 KMT2E FCRLB PLA2G3 MIR4792
REPS2 LCP2 MICALL1 ATXN1L RAB3IP RBBP6 IDH3G GRAMD2B CNBD2 JUN CBFB CCDC171 MIR934 FSD1L FGD1 CD99P1 SAXO2 CCND2 LHX4 CCT2 CD79A APBB3 GUSBP5 BST2 RNF144B
NALF1 SCARF1 ASB7 SIGLEC10 GNG5 MYBPC2 HCLS1 TMEM131L EMID1 IRAK1 ABCB8 MIR661 EPB41L4B DHFR2 F2R SKA1 INO80D LMOD1 PGGHG MTMR1 RPP40 ISL1 CLCN4 SDF4 CFAP20DC
MYPOP ALKBH5 ATP1B1 H2AC20 MMP25 CFAP126 PHLDA1 HDDC2 RETREG3 MMP23B FOXRED1 FLRT3 HSPA9 NDUFAF4 CEP85 HMGN4 NEDD8-MDP1 PFKFB4 LOC100505549 CDH16 MCUR1 FAM161B MTPN LMBRD2 MOCS2
G6PD CHIC2 ATP9A MED21 MACROD1 PUS1 GJB5 BIRC6 DEPDC5 DLG4 IL20RA FNDC11 RPS25 DHX15 LYAR ME1 DNAJB3P IKBIP ACBD3 GAB2 HMGCS1 C17orf58 LOC730668 SF3A3 MELTF
EPHA6 IKZF2 ACTR3C RAB12 MRPS18A ADGRG5 PSMB7 ATF7 CCDC169 PTCD1 GPR107 ARF4 PHKA1 H3C4 PURA PSMA7 PCGF2 GNPAT SH2D6 GTPBP3 RPS16 MTRNR2L10 LINC00309 AGRN MGST2
PIGN PLK3 LOC100130093 NKG7 EPB41L4A PHACTR4 MINDY4 MIR875 R3HDM1 MICOS10 RAD18 PON2 NPLOC4 SH3TC1 IMMP1L CTNND1 ARHGAP11B RNF216P1 PPP1R37 ABCA3 LINC00189 PCYT1B CTU2 DDAH1 FER
FERMT2 PLCB2 NTN3 PHF13 FKBP1B CCNQ AOC4P PCDHA12 PM20D2 RRP1B MOB1B PACS2 PALB2 HNRNPM PAPPA IDH2 LOC100630923 RNF115 NLGN3 MYRF-AS1 CA5BP1 IL23R FABP1 GDI2 LOC100132781
MIR583 ARV1 PDIA6 RPL39 LOC100270804 RAB31 MIR3197 ADIRF PPFIBP2 DMWD BOP1 EIF1B CHST11 MTMR9 CTNNA1 MAP1S GNA12 NR2C1 LRPPRC AP1AR IK ACHE RAB11FIP5 CIROZ ORC3
NPDC1 ANKAR MED11 COX6B1 PCIF1 PI3 MTCH1 MIR93 CDC42SE2 CFAP97 NKD2 ATF7IP PACSIN2 DDX54 DLX3 RAD54L FAM20A LOC729609 SLC16A13 SCNN1A GHRLOS MEX3B KRTAP19-7 GCC1 P2RX6P
OXSM PC ARPC1A BIN3 KCNH1 CCDC191 RASGRP3 FAM133B S100A6 HNF4A RSAD1 HGSNAT PICSAR COL4A4 FIZ1 MIR4756 SHISA4 PCK1 EBF1 PIN4 EVI2B MRPL57 ELOVL3 HSPA14 GRPR
FOXA3 MBD6 CDC42BPA OR2T10 EIF1AD SLC10A3 HTATIP2 RBM12 PQBP1 LOXL1 IL15 GNAT2 KRTAP3-1 FAM229B AGXT CGRRF1 PIGV HERC4 BKGD SAR1B NMD3 RTN4R PWWP2B GPR27 FZD7
MGST3 RAMAC RPS21 RFC1 MCC NAA38 C11orf71 ITPKA SIX4 ADCY1 HAUS2 GRK2 DHX33 RPS8 RTN4IP1 PKN2 GSTP1 PDLIM3 PCDH1 IFIH1 DOK1 CDK8 GART MSANTD3 HEXA-AS1
MTERF3 MFAP5 PEAK3 MIR181C SEC23A CBLL1 ARFGEF1 AGPS RTP3 ATP5MC3 ASAH2B MDH2 ADD1 RRM2B SATB2 FASN BPIFB2 ATG4C NKIRAS2 AXL FASTKD1 FAM66B IFT52 PSMD10 LRRC10B
ALG9 MIR4322 KLHDC7A KRI1 LOC100506469 GUCA2A SFRP1 RPS12 MRTO4 EFNB2 NPPA-AS1 MRPL24 RNF25 OTUD6B RPAP1 NUDT1 PHF8 C5orf34 NHLRC4 PRPF40B CSAD ACY1 SLC71A2 NBR1 CCDC83
IGFLR1 KNL1 MRS2 ALG3 GHITM KLF13 CLNS1A JAZF1 LCNL1 ONECUT1 INTS9 MAML3 CCDC8 RNF32-DT EXOC2 MARCHF2 API5 CKMT2 CEP126 SAC3D1 ADGRE5 GPRIN1 PPIL1 ACSM3 MRPS18C
CLEC17A PSMD13 P2RY10 RDH13 LCOR KIF18B PLEKHJ1 HEY2 MNS1 SACK1D ELMO2 POLR3C RAB4B-EGLN2 APBA1 SENP1 PLIN5 PKD2 EMC3 MIR3684 OLFM3 NSMAF RPUSD2 RALGDS ISLR2 PTPN11
HCN3 HMG20A DNAJC13 ACBD5 NUBP1 SERPINA3 EVA1C ARFGEF2 NCAPD3 EXOSC3 DDX52 GPR63 RALBP1 GAPDH RAB5IF LRRCC1 CFAP61 KIAA0753 DLG1 LTA4H OGFR HELZ MSLN C22orf46P CAMK1D
LAPTM4B MGC45800 QRSL1 LOC654342 ATP7B PCYOX1 ROR1 C7orf57 CCDC162P QPCTL ATP5MJ LOC730102 CSTF3 RCCD1 FBLN2 DRC7 IGSF1 SDHB MED29 ITM2C EPOP SLC61A1 BCAP31 ITPRIP BRD7
SAMD7 FXYD2 PUS7L ERAL1 GAL PHKG1 GIT1 PFKL LOC63930 RING1 ENKD1 MIR135B LGR6 GFAP ATP6V1H PLGRKT MTA1 RENBP CHRNE AFDN-DT MACF1 DNAH6 RTL8B MCL1 BCAS3
FHIP1A MIR191 NOM1 MUCL1 DUSP22 GAREM1 CHD2 SHC3 RBM26 CPNE8 PCGF5 SLC71A1 ARHGAP22 ARMCX6 RSPRY1 ERCC8 SHQ1 DFFA PET100 PEX5 NHS FAAH DOCK8-AS1 CPQ GTF2F1
CDV3 MYCNOS CHD8 BARHL1 NRN1 PRR19 PRMT9 LYSMD1 MRPL35 LIPG SLC17A9 LOC284865 MAP1LC3C ACP5 NRG4 EP400P1 HARBI1 DAB1 ANKRD24 IL17RE PDZD7 PSMA2 LMNA ACACA PTRH1
CYTOR BCAS1 RPL26L1 ATF6 LINC00494 MIR3613 ANKRD54 PRMT7 NDST4 MRPL18 LDLRAD3 CFL2 GNL3L MTHFR LGALSL ARHGAP15 MIR1304 MIR3199-1 JMY MIR3936 S100A4 GMFB GP1BB ESYT1 CCDC89
BORCS8-MEF2B CEP350 PSAP MTDH LIMS1 FAM156A SH2D4B CTU1 RTEL1-TNFRSF6B BRICD5 PRRC1 CDKN1C PDAP1 PDCD5 RAB22A SEPTIN8 KATNIP PITPNA NAXD MIR4783 MRGPRG CALM1 LAPTM5 PSG11 CCDC50
CCDC102A CAPS2 FOXN4 P3H3 MAFG-AS1 CAMK2D SERINC2 SBNO2 CD40 PLA2G2E C19orf33 MARCKS RIN1 LOC286190 RPS29 FAM168B FTSJ3 SELENOH BDKRB2 H2BC5 PRCC REV1 FAF2 C1D CMTR1
ARHGEF40 MRPL17 CLTB OARD1 LBP RARRES2 OR2T27 SCD MB21D2 RHOC KLRC4 OPN5 REEP5 C2orf15 NAPG LINC00092 CDKL5 MIAT FLOT2 CLN3 GAS2L1 SAP30L MCM2 MSL1 RPL26
ANPEP NCBP3 CCT3 SHOX2 CECR3 LY9 CTDNEP1 DIS3L2 GSDMB INPP5E ADHFE1 SCAND2P CCN2 SCAI AMPD2 EIF2B3 LRRC8C AASS BCAP29 MRPS22 RMDN3 FAM167B BCKDHB RNF44 OXA1L
SEC23B FOXO1 POLR2L RTL8A AEN CYB561D1 FDFT1 CCNK MED7 MIR4314 PRDM10 BIN1 ATXN7L3 C1orf122 LEPROT LY96 FBXO9 SDR39U1 PSENEN FRK RNF130 CCDC38 CCDC175 GRHPR HEXA
IMPDH1 MICU1 NSD1 CHI3L2 ROMO1 DHRS4 LPCAT4 NDRG2 PRKAR1A PURG KLF6 GLOD5 INPP4A GGT6 PDXP MAP4K1 MTX1 ATOX1 RUNDC3A RHOV MLH3 NAPA MIR3688-2 MORC3 CELSR2
CLASP2 MIR3924 DGCR2 INPP5B DCAF11 GLO1 DCAF10 DCP1A G2E3 CDK17 MOCS3 BBOF1 POLR2K LOC100288069 B3GNT7 TENT4B RAD23B EXOC3 HSD17B14 KIFC3 PSTK ARHGAP31 PAPOLA DVL2 CPNE1
ETAA1 NME3 SEC24B ESRRA CREM PRKCD EFCAB6 SDCBP QRFP FBXO31 SLC12A3 EIF2AK2 PDK3 ANGEL1 RPL36A-HNRNPH2 MAGIX PSD4 METTL9 NUCLEOLIN SERPINB1 CAPN7 GRSF1 JMJD8 MAP1LC3B2 CATSPERG
A2M PLEKHG7 PDCD7 PRMT2IP NDUFB8 RAB17 COMMD8 KCMF1 SLC16A1 PPP2R5A DOCK10 PEMT BHLHE41 RFC3 LAMTOR5 RAD51AP1 SFXN3 ANGEL2 JMJD6 H2AC2P CDKN2C MXD1 MSL3 LOC730101 FOXL1
SH3GL1 GPR137C NVL PIPOX LINC01547 KCNAB2 PPP1R16B ACSL4 CLYBL IGFL4 COX4I1 PRKACB TLE5 LOC100506368 CPEB3 NAA35 NUDT4B LOC283335 POLR2M KISS1R MIR4738 ABCB10 NOD1 DDX51 NICOL1
MBLAC2 CNOT7 RSPH3 HPD CSRP2 FBXL9P KIF20A COX7B FBXL15 ALDH1L2 LRP4 MIR3655 ARHGAP19-SLIT1 KIF22 KHSRP FBXL8 ADGRL2 KCTD7 PLAU C1orf56 RPUSD1 MRPL55 MAP3K13 RAB20 HP1BP3
ANK2 NAA25 LOC91450 PAN3 MED24 MARK1 CDK5RAP3 OR6C1 NDUFB4 FANCG LINC02210 NANOS1 CDH22 GSAP LINC00485 RPL32 GJB3 FBXO10 ANGPTL7 MTAP PACRGL DUSP4 RBMS2 CPNE4 TAFA2
MIR548F3 NOC2L CIB1 ANKRD6 RBMXL1 CLGN BRK1 CAPG GIPC2 DOCK8 AAAS CDKN2A-AS1 ADCK1 RSL1D1 IARS1 MIR4672 RABGGTA DCUN1D3 FNDC3A GTF2E2 PRXL2C MATCAP2 CETN4P HLA-DPB2 INHA
CLDN3 BDNF-AS CHAC2 MORN4 CEP290 MORN1 C6orf120 BRCA1 DDX31 L3MBTL4 ATP5PO FBXO47 KAT2B BOD1L1 IQGAP3 GAD1 ABHD13 FSIP2 NR2F6 ADGRA3 GTF3C2 DDX39B AKIRIN2 NECTIN3-AS1 EGLN3
IKBKE LRRC37A3 MIR920 CFAP68 COQ7 ANKRD33B DLX1 INPP5K LOC400548 GUSB NUCB1 FTLP10 POM121L2 MRPL3 FAM47E MYLK-AS1 BMP8A NRAS FHIT PRH1-PRR4 CPLX2 ANXA4 THAP12 GGCX MIR3143
IPO8 IFIT5 PTGR1 ZNG1B COX8A MCTS2 MAZ CXCL9 COL25A1 GDF7 MAPK15 ALKBH3 STN1 IRAG1-AS1 ITSN2 HMX3 IL1RAP MRPS17 COA4 CHMP2B FOXP1 SERPINA11 PIKFYVE BCL2L1 ABCA11P
B3GNT9 PRPF31 CPLANE2 DNAAF5 ANKRD10 IDUA BTF3 SLC49A3 CROT MIR3609 ADPRM FBXW2 SF3B1 LRRTM4 ARHGAP42 CTNND2 EEF1B2 ASXL3 DBF4 MED25 SCLY ITGA10 PSMD12 GRTP1 PDHA1
MIR124-3 CORO1A MACC1 RPS27 SFXN5 HRH1 CYB561D2 LOC283683 FUT7 LRRC70 CITED1 PKNOX1 SCAMP2 EWSR1 LYNX1 BBS10 NUP62CL HILPDA NGB MIR3605 PDXK CD59 EIF4H PSPH RBM4
PPP1R3E RHBDD3 LINC02693 CLP1 ARMCX5 NUP98 LOC728175 RASIP1 FKBP7 MGC72080 NDUFB10 LRRC58 QKI SERAC1 MIR4633 DDX5 NPAT SHROOM1 ZNG1A CYP1A1 SEC11A ATXN10 RPL23P8 CFAP70 SLC33A2
BABAM1 CACNA1E PAPLN CSF3R ARMC9 LENG9 NGFR FRG1BP NKRF RNF220 B4GALNT4 ATPAF2 LOC440117 CCT8 AK9 FLJ36000 DUSP18 MMGT1 PDPN POLR2C MIR1539 IBA57 CYP26B1 LDB3 ITPRIPL2
PAWR BRD10 CYS1 MPC1 DENND10 JAK1 GRM2 OXR1 RFK ITLN1 POLG2 AGO4 NUDT6 CCDC124 CYB5D1 NEUROD4 CACTIN RAD1 NOP14-AS1 PYHIN1 ABLIM1 OPLAH PRKAR2B NWD1 CDC34
CERS4 ACOT2 NOS1AP MTMR12 DENND2D FSAF1 ENTPD2 EGFEM1P ENAH MIR3678 ABHD1 NRDC LOC648691 DANCR AP2A1 C4orf36 CLIP4 PCYOX1L LOC646903 CCNL2 MIR559 PAQR9 DNAJC4 PCBP4 DOCK3
MIR4666A KLRC3 GMPPB PPP2R5E CENPO MIR18A NUP58 C1GALT1 KLHL17 RGS20 DUSP8 CRY1 RPS6KA4 CSTF2 OR1J2 PFKM RAVER2 RNF111 EPS15 PLEC DDRGK1 KEL CCS KARS1 PIK3AP1
OLMALINC GPR37L1 P4HB PLEKHA1 ADAMTS17 PSMC3IP GOLIM4 PTK6 CHST7 SCAMP1 FBXO16 NXF1 PNPLA3 LOC728730 CPPED1 MFSD12 PRDM16 FAM120A KCNC3 SEC23IP CEP170 MIR4429 ANKRD44 GALT RHOF
FBXO21 FLII RNF224 AJM1 MYBL2 LOC100289561 GTF2I JAM3 RMI1 PREPL BAZ1A ATAD1 PPIH CAVIN3 DAAM1 AARS2 CDC6 CDS1 PLCD3 RPH3AL MIR4453HG FBXO2 TMEM266 SVBP GAS2L3
PKD1 PNMA1 CCDC144CP LYPD3 ELP3 RBL1 APOBEC3C NUS1 HHEX C16orf46 CAMSAP1 DEK ARHGDIA MIR4275 IFT80 MAF MUM1 CELSR3 FLJ22184 ALDH1B1 CIB2 CDHR5 LNP1 RNF214 LINC00265
AKAP17A AP2A2 MACROD2 LRRC75B IGF2BP3 ADSL BUB3 ESD PGAP2 RRS1 SCRT2 HNRNPR ANGPTL6 MIR612 HIGD2A PSRC1 ARFGAP3 CLOCK ITGB1 PTBP2 LOC283731 FASTKD5 NLRC4 CCT6A2P FOXN3
PARP6 BROX DNAJB1 PLXNB2 MIR4531 ATF3 FXN CTF1 NAB2 PIERCE1 MIR3180-5 PCSK4 SIRT7 EBPL POLR1E LOC401052 ACTR3B MTA3 CD276 MYLIP ETV2 COG8 NR0B2 MIR1-1 PKD2L2
MARF1 ANKRD45 GARIN5B FKBP15 RPL17 EHHADH RB1 HAPLN4 DCTN2 PPP2R5C LYVE1 BDH2 PPP1R9B CAP2 LHFPL2 EMC2 GPRC5A HDGFL3 SELENOM SEMA4G ANP32CP SFXN1 R3HDM4 RBP5 CCNT2
COQ2 CROCCP2 RASSF4 PLA2G4A CERT1 ABHD12 PROSER1 GATM COMMD6 GLMP ENTPD4 SETD1A LMNB1 MIR4280 EEF1E1-BLOC1S5 ASH2L PATL1 AUNIP PHB1 EXT1 GAA HCN2 MYO7A HNRNPUL2-BSCL2 QNG1
GRAMD1C PRSS23 PANK1 SBK3 FGFRL1 CAPZA1 CDH17 MDFIC NAA80 CAPN11 AMZ2P1 PADI6 MEGF11 PCBP2 B9D2 OAF PTPRT KLHL29 AP3B1 OCA2 ACP3 DMTF1 HMMR BACC1 LOC284837
HMOX1 LMNTD2 MIR3618 ART4 PTPN23 RPLP0P2 C11orf86 LTV1 IL1R1 MAP3K15 CIMAP3 PRCP MIR155HG SHMT2 DEPDC1B POU3F2 GCHFR NPHP4 METTL23 GDPGP1 ROCK1P1 CATSPER2P1 NDUFA2 GNB2 DHRS7
PRKCSH MZT2A PRDM8 HERPUD1 ADRA2B PARP8 METAP1 EXOC3L4 ADCY3 HRCT1 FBXL18 SIPA1L3 JAG1 DPCD TMEM273 LRPAP1 KIAA1586 SF3A2 CPZ RABGEF1 ELN NUDT16L1 GAPVD1 MYO1E MAML2
GUSBP11 GRPEL1 PIP5K1C KIAA0040 GOLGA7B AURKA PAXIP1 RNF217 HSPBP1 RFFL GATB AP3B2 HSP90B1 RASL11A KRIT1 DAGLB MED10 AKR1B1 PLK4 ASNS BLTP2 NECTIN1 PAPSS2 NBPF10 KLHL28
CSK DACT1 C1orf53 MGAT2 NAA15 NAGK PYROXD1 H4C12 PCID2 LDHA PANX1 CHCHD10 NET1 CEP97 LOC285847 PRDM9 ENDOG RELN NGDN SCD5 L3MBTL2 ELF5 PTAR1 CHCHD3 BMS1P4
ALG12 HSP90AB1 CENATAC INTS3 GRPEL2 FGFR1 D2HGDH RAD23A GSDME CALM3 LRWD1 GBP1 PLS1 TSLIG2 DDOST CCT8L2 SCARA3 GNS NSMCE2 CEACAM5 SHBG MAK16 GALR2 DYNC1LI1 DCAF8
PSAT1 GFER GADD45B EED LPP-AS2 CENPL LOC284648 SARNP RGS2 METTL13 DTNBP1 LOC100507053 NMUR1 OXLD1 LRP2 NME6 MYEOV RNF11 DBT GRIK5 RIC3 RNF5P1 APBA3 FLJ36777 PMS1
PKLR RIC1 MAGI3 DMRTA1 MFF FARSA CEP20 ERP29 RPL38 MIR636 RAD51D MIR1260B NEURL4 COL4A5 OR4D5 DPH5 KIF21A PSMG4 MAPKBP1 CALD1 POLR2E CAPRIN1 MIR4482 OR2A12 MINK1
EOLA1 RABL6 COL14A1 BACE2 PPAT SIRPA C21orf91 PTMA DYNLT3 LSM6 MPEG1 MIR3652 RPP30 LOC100134368 CNEP1R1 ARRDC1 RANGRF CLEC16A CREB1 RALGAPA2 FBXO24 RPS6KA3 EHD1 MSRB1 CDC123
GGA1 CRAT DNAAF6 SFSWAP COL4A6 CA12 P2RX4 MIR3156-1 HPS5 CDC42BPG KLF9 RBM14-RBM4 KCNJ12 DGKE BZW1 CYB5B CACTIN-AS1 PTMS PHTF2 SHC2 SLC16A3 ELAPOR2 RPPH1 CHST13 LARP6
MSGN1 MAP4 PELP1 NUP42 RRN3 ODAD3 PXYLP1 JDP2 FARS2 MIR4647 NDUFV2 CTSV ARVCF MALT1 GCSH FBXO45 ARL5A MACROH2A2 IRX3 PPP1R12A LYZ SETD2 CCNF KIAA0513 GPR171
PDPR LOC653486 PRDX3 MAP3K14 CYC1 AXIN2 CRCP KLF15 ARFGEF3 PEX16 CLDN12 H2BC10 C11orf58 C11orf52 LAMTOR2 MPPE1 NAGA LOXHD1 POR FCHSD1 ATAD3C BOD1 MFAP1 LRP1B CLPX
BTN3A2 C1orf226 KIF5A MIR1282 DEAF1 FAAP20 EPHA4 ERBIN ZNG1C CHLSN HNRNPA1 CADM2 PGLS DSEL AGBL3 ACIN1 ATF1 ABCC6P2 C20orf203 FBXO11 GPR137 KANSL1L RPIA ARRDC1-AS1 C2CD2L
MIR3153 IRX5 PALS2 HEG1 ISG20L2 CBS SHLD1 SAMTOR ARHGEF37 COMMD7 SLC60A2 ARHGEF10L ANKRD52 SHFL MIR182 C11orf24 MIR1293 RNF41 SCARNA16 MOGAT2 MIR3660 KLF16 LDAH PBDC1 CYSTM1
MVP IQCN EGLN2 OSGEPL1 AXDND1 INTS2 MIR3945 SH2D3A ACSF3 MIR4521 CREG2 LETM1 CHCHD4 RAB11FIP1 NDUFAF5 RILPL1 FETUB FARSB HINFP CEP89 HACE1 LUC7L2 AHNAK2 TEDC2 ATF4
GMNN DHX9 PTPDC1 COL16A1 LOC339593 CCDC127 ERI1 ERCC6 KLHL33 NDRG1 NLGN4Y GNGT2 ABCD3 KLHL36 MIR3960 GM2A FBH1 LMBRD1 C1RL FGB DENND4B OAZ1 NAGLU RAVER1 PITX1
MIR641 CHMP1A SKI LY6E ARL6IP1 ACAT2 HLA-H PSMB1 NEIL2 POLB SHPRH MYO5C CCDC85A EME2 SFI1 GINS3 AP1S2 MIR659 FNDC8 RAN C9orf163 LONRF3 LOC100507217 LRP3 HOPX
CT62 FAN1 IFITM1 NUDT22 CDKN2B-AS1 MIR4665 C4orf33 NR1H3 SEC61G CERK RSPH9 POGK SF3B6 MIER3 MYH9 FNTA PICALM FBXO28 GMFG MIR618 IFI30 LIMD1 PELI3 LOC283332 MFSD6
NDUFV1 ATP6V0B LOC643339 CALM2 ANXA9 RBM28 HOXB9 IQCH MIR301B CYFIP2 GSPT1 CBL MRPS27 CIITA LOC100294362 EEF1AKMT3 KXD1 ARL8A HOOK2 FAM120B HAUS5 GNG7 SART1 PTDSS2 CEP295
GBP2 CLHC1 DDX46 KCTD10 DNLZ DAP3 ZFTRAF1 DNMT3A ALS2CL TMEM250 CDC26 NKX2-6 ACOT13 FBN3 PDRG1 IYD LCN10 ANXA1 LINC02716 ICAM1 DCPS MTOR DOHH JMJD4 PIK3R6
LOC100287015 CCDC6 CES2 MYO15B CEBPG SEC31A CCDC12 MMAA COPA CRLF2 HSPA13 F10 PRR11 SEPHS1 ABTB2 NFRKB FLJ33534 IGF2BP1 CCDC134 ACTN4 NDEL1 KCNT1 EPB41 CCT7 NIBAN2
DSN1 ANKMY1 PKN1 PRDM5 PNP NUFIP1 ERCC6L DTNA MIR4725 MIR4520-2 ANKIB1 NEMF DEDD CRIPT BNIP2 MIR933 BTBD3 CYB5R2 MIR4449 CEP120 KITLG FAM90A1 PAIP2B LINC00426 KLHL2
CREBZF DGLUCY LOC100507577 PSAPL1 FAM47E-STBD1 RASGRF1 CLUHP3 MIR3142 PPP3CC ITPR2 CKS1B COPZ1 ASTL ACAA2 RWDD2A DNAH7 AZI2 CLCC1 DHX58 LINC01555 NAB1 RNF103 ATP5F1D CUL1 H2AC7
PUSL1 LIPA PAFAH2 PGGT1B ACER3 JHY ABCA7 FZD3 EDC4 EXOC7 ANKRD31 HMGXB3 NBN NAA50 MED4 MMP28 ATP5MC2 SHC1 AXIN1 POLR3GL BRAT1 CDC37L1 BTN2A2 MIS18A H3C2
ATG12 NEK1 LRRC73 GNRHR2 KDM4B HORMAD2 ACVR1C RFT1 ABTB1 PCBD2 ARL5C AMZ1 OTUB1 GCSAM RBM3 PRKAR2A AGPAT4 MRM3 ACY3 SCAF1 ASIC4 PDHX C2orf72 NOPCHAP1 HOXD3
BLVRB FANCI ANKRD16 MRPL41 CDR2L AGAP2 ABCD1 ZNF875 HMGXB4 RRM1 ARHGAP40 FAH ETFDH FOXL2 GLIS2 DOCK1 IKBKG PARP12 FOXA2 RRM2 PTPRG ACTR2 DZANK1 FAM86DP SKP1
EHBP1L1 CD68 DLG5 EPM2A CDKAL1 MIR99A PEPD PABPC4L H3C13 EXOSC1 PSEN2 NES PRKCG SHISA7 PAQR4 MRPS2 ASAP2 OCRL FMR1 ASB8 BCAT1 FMC1 DPEP3 LGR4 MAP3K10
ELOVL5 POP7 TNFRSF10A-DT MTG2 FOSL1 PLEKHH1 MAPK3 DXO IPO11 KICS2 DDX28 BCL2 IFT27 LAGE3 NIPBL FSTL1 EIF4G1 PER3 DIP2B RELL1 GNA11 LOC441242 SPMAP1 PLEKHA6 PHKA2
BSG PPM1E EDN2 FDX2 MED16 ETNK1 BAG3 PLSCR4 ATG16L2 LRRIQ4 GOLGA4 CBX3 ACTN1 MDH1 RAB38 CHCHD5 JTB PRXL2A SEC63 ENPP2 RNF20 MAP3K6 IGDCC4 SIRAL1 MTF2
PANX3 CAHM EXOC6B MRPS26 SLC75A1 RPS27A MCOLN1 PDCL FLCN PLSCR1 POMC GPATCH2L OR10K2 MGA AHSA2P PRICKLE3 CETN1 MMP11 METTL25B CLCN5 GLUL GLMN KLRC2 RXRA PRTFDC1
PPHLN1 CAB39L ABI3 NDC1 CCT5 CCDC149 RPS10 ANKRD37 PPP1R12C DISP1 MAP9 CLPTM1 LAMTOR1 AGPAT1 LRRC52 FBXO17 ARMC1 MT1X PCNA-AS1 FLJ21408 MSTO1 MIR3685 MPLKIP PWWP2A MIR3913-2
FADD IL6ST HSF4 AIRE CFDP1 MIR320A KIF3B BCS1L PLEKHA3 RRP36 ATP5F1B HGS NUF2 RTN4RL1 CTXN1 LINC01621 AGT LMNB2 SKIL LSM4 COL4A3 BTBD18 CC2D2A HIGD1A GCLC
MSN RAB8B PPP4R1 C18orf32 LEPROTL1 CENPW AIFM3 CIDEB PRPF40A EXOSC4 MACROD2-AS1 ICAM2 ANTXR1 PRDM15 CXXC4 RAB11A PRKAB2 RELA CD160 ENO1-AS1 ZFTA CTDSP2 RNF169 DDR2 EDF1
HDGF KLF3 CYLD ARG2 HDIP1 CWC27 RNF207 HUS1B MMADHC GALNT18 PRKCQ SLC19A2 OR52A5 H4C8 RABGAP1 ASCC3 GSG1 HCG4 KIF3C RIPOR1 MRPL2 HOTAIRM1 OAS1 ADI1 GUCD1
MATCAP1 RASGRF2 LCA5 MTURN RAD51AP2 KLHL40 AIFM2 MIR100HG LTBR LOC645434 CEP76 RRP7A LAMP3 NRBP2 FAM32A PNKP LIMCH1 MIR570 OCEL1 PTS CCNO CORO6 CRTC1 LINS1 GOLPH3L
PHYH ISOC1 B3GALNT2 METTL15 MBIP MPV17 ELL2 AGPAT5 OR8A1 GXYLT1 RXFP4 OPRL1 PGM2 EMG1 AREL1 BLCAP PCDHB2 RPP25 NCK2 NUFIP2 RFX2 GDF15 FHL3 ATP6V1A PPIF
BHLHA15 ANKRD13C-DT DENR FOXJ2 MIR339 FLYWCH1 MSRA BAX GLRX PTPN7 NCKAP1 AJUBA PUDP NDUFB7 SFT2D1 CMTM8 DDHD1 PCDH7 LOC286059 HCK MTFR1L ADGRG1 PLXNA1 PI4K2B CHAC1
HERC5 RAB2A PTPRC PRRT2 METTL8 NEK9 RDH12 RANGAP1 METRN BLOC1S1-RDH5 FOXP4 BOLA3 OSMR OR9G1 HEMK2 MZT2B LRFN2 SIX3 IGSF9B CAPZA2 IFFO1 MLLT3 CERS5 CES3 CASP8
NCR2 MRGBP H2AC11 CFAP97D1 CCNT1 RASGEF1C CEP57 CDH19 ABHD3 HMGN2 PAXX PCSK9 KCNT2 MT1DP TSPOAP1 MICAL3 GALNT2 PCCA RIN2 DBR1 PEX3 MIEF1 MIR589 SFT2D3 APC
LUZP1 ATP1A1 FN1 HAGH HDAC3 CDR2 HSPH1 ACVR1B CYB5A LRRC46 RAD21 MRPL9 ADARB2 RHPN1-AS1 MANEA NT5C3B MAGEE1 DCP2 MIR935 DESI1 LOC100131655 RBM42 HACL1 SIPA1 ORC4
MIR762 RAB14 PBRM1 CEP131 PRTG KPNA2 PCBP1 CDA MT1G ING2 EPS8L2 ATE1 HAUS6 SERHL2 FUBP3 CBR3 COX20 FOXN2 MIR15B OSER1 MIR548AD CCDC34 MRPS33 KPNA6 PPP2R3A

Link: http://www.ncbi.nlm.nih.gov/gene/5993
